Organism: Mus musculus
Source: singleCellBase
Tissue: Multiple tissues

Markers, PMID 32059779 (1):
Pdgfrb

Cell type: Pericytes, Multiple tissues
Papers: Single-Cell Transcriptome Atlas of Murine Endothelial cellss
